HTR5A IDG GPCR ARCHS4 coexpression
Homo sapiens, Enrichr library ARCHS4 IDG Coexp

Set type: genes whose expression correlates most with the named gene across public RNA-seq samples
Resource: http://amp.pharm.mssm.edu/archs4

Genes (299):
KCNC3, PHYHIP, NDRG2, CEND1, SLC6A7, TMOD2, KCNMA1, RAB3A, RTN4, GAS7, KNDC1, NAP1L2, PSD, MAPK8IP2, KIF5A, ATRNL1, PLEKHB1, RAP1GAP, ARNT2, ADGRB2, DLG4, CBLN3, ADORA1, KCNS2, PHF24,
CALB1, SLC8A2, IQSEC3, NPTN, GPRC5B, SERPINI1, SEZ6L2, PEBP1, SCN2A, CAMKK2, STXBP1, ATP6V1G2, SRCIN1, ATP2B2, KCNH3, ADAM22, CLVS2, KCNT1, CNTN3, AK5, PITPNM3, CALY, SPTBN4, SYT1, MAPT,
GABBR1, CORO2B, CHRM1, ARHGEF25, DIRAS1, MTURN, SCN2B, CADM2, GABARAPL1, PTPRR, TIAM1, SLC22A17, PAQR6, NPTX1, KCNIP4, OLFM1, LMTK3, MAPK8IP1, NRGN, HPCAL4, PCDHGC5, RCAN2, RPH3A, ADCY1, UNC5A,
GLRB, ABCA2, SULT4A1, PCP2, B4GAT1, DLGAP1, NAPB, MYO5A, KCNA1, C11orf87, CNTNAP1, CACNG7, CACNG3, PRRT2, BRSK1, CHN1, CPLX1, SCN8A, GABRG2, SLC24A2, JPH3, SLC1A6, SCN1B, PDZD4, GRIN1,
RGS8, CLCN4, TMEM59L, DDN, ENO2, HAPLN4, KCNAB1, NCS1, PRKCZ, MAPRE3, CAMK2A, AGAP2, PRNP, TRPC3, CABP1, ANK2, GRM5, SCAMP5, CACNA1G, HCN1, SLC12A5, ANKRD34C, TEF, NMNAT2, CAMK2N1,
PPP3R1, SMIM43, KIAA0513, ZNF365, GRIN2A, NXPH3, CHD5, ALDOC, ASPNAT, KCND2, DLG2, TUBB4A, DNM3, DNM1, FAM163B, KCNK1, KCNS1, CALM1, TMEM151B, RASGRF1, PRKAR1B, RAB6B, SH3GL2, GPR158, KCNQ2,
SPARCL1, CASKIN1, PREPL, CREG2, CADM3, NCDN, KCNJ4, SV2B, ADAM11, NPTXR, SNAP91, IQSEC2, PRRT1, TMEM178A, CA8, TTBK1, GRID2, KCTD8, SNPH, GRIA2, GRIK1, SLC17A7, KCNC1, GRIN2C, PVALB,
IDS, GRM1, GALNT17, PPP2R2C, PRKCG, ELMOD1, PSD3, B3GAT1, MAP1A, SYN2, TRIM9, SLC4A10, ATP1A3, RP5-1187M17.10, FAIM2, PNMA8B, CLSTN3, KIF3C, KCNC2, SNAP25, RAPGEF5, CPLX2, SPOCK1, ATP1B2, SYNGR1,
PCP4, SPTAN1, NELL1, RIMS3, LYNX1, CA11, KCNH1, CLIP3, DNER, CCK, LMTK1, OPCML, KIAA1549L, CAMK2B, LGI3, BTBD8, VAMP2, STX1B, UNC13A, PPFIA4, CNKSR2, VXN, PRKCE, SNCB, FRMPD4,
GNG13, ITPR1, TMEM130, RBFOX3, ATP2B3, SYT11, NRXN2, MGAT5B, GNAO1, RTN3, HCN2, SEPTIN4, SYBU, CDK5R2, JPH4, BSN, YWHAH, CDH22, SYP, GRM4, APLP1, SEPTIN5, PNMA3, DNAJC6, CALM3,
PACSIN1, DIRAS2, KIF1A, TPPP, HSPA12A, SNCG, VSNL1, NDFIP1, SYT2, TSPAN7, HPCA, GABBR2, YWHAG, CLSTN1, PLPPR4, RUNDC3A, LRTM2, RBFOX1, PSD2, DOCK3, ITPKA, SYNPR, INPP5A, SYNJ1, FAM131B,
CLEC2L, CNTN1, NGEF, KCNJ9, NDRG4, ATP1B1, SLC1A2, GABRA6, RGS7BP, SLC6A17, MICU3, ST8SIA3, GABRD, RAPGEF4, KCNA2, PI4KA, NYAP1, GDI1, LONRF2, SV2A, ARHGDIG, OMG, TCEAL6, SYN1
